Organism: Homo sapiens
Source: CellMarker 2.0
Tissue: Blood
Condition: normal

Marker genes (5):
- CD33 (CD33 molecule): experiment (PMID 34488453)
- CD80 (CD80 molecule): experiment (PMID 33536439)
- FUT4 (fucosyltransferase 4): reported as CD15; experiment (PMID 33240269, 34488453)
- HLA-DR: experiment (PMID 33240269)
- ITGAM (integrin subunit alpha M): experiment (PMID 33240269, 34488453)

Cell type: Granulocytic myeloid-derived suppressor cell(G-MDSC), Blood
Papers: Increased Frequencies of Myeloid-Derived Suppressor Cells Precede Immunodiscordance in HIV-Infected Subjects. Frontiers in immunology 2020 (PMID 33240269) | High-throughput phenotypic screen and transcriptional analysis identify new compounds and targets for macrophage reprogramming. Nature communications 2021 (PMID 33536439) | Immunological Profiling of COVID-19 Patients with Pulmonary Sequelae. mBio 2021 (PMID 34488453)
